oxaloacetate decarboxylase activity
Arabidopsis thaliana, Gene Ontology annotations

Catalysis of the reaction: H+ + oxaloacetate = CO2 + pyruvate.

Identifier: GO:0008948
Synonyms: oxalacetic acid decarboxylase activity; oxaloacetate carboxy-lyase (pyruvate-forming)
Parent terms: is a carboxy-lyase activity
Aspect: molecular function
Evidence codes: IDA direct assay; IEA electronic annotation

Genes annotated directly: enables, IEA (7):
- AT3G02770 (Ribonuclease E inhibitor RraA/Dimethylmenaquinone methyltransferase)
- AT5G16450 (Ribonuclease E inhibitor RraA/Dimethylmenaquinone methyltransferase)
- AT5G56260 (Ribonuclease E inhibitor RraA/Dimethylmenaquinone methyltransferase)
- NADP-ME1 (NADP-malic enzyme 1)
- NADP-ME2 (NADP-malic enzyme 2)
- NADP-ME3 (NADP-malic enzyme 3)
- NADP-ME4 (NADP-malic enzyme 4)

Shown not to apply (2):
- NAD-ME1 (NAD-dependent malic enzyme 1): enables, IDA PMID:18223148
- NAD-ME2 (NAD-dependent malic enzyme 2): enables, IDA PMID:18223148
